AOB, granular layer
Mus musculus, Enrichr library Allen Brain Atlas

Set type: genes expressed above or below the brain average in a brain structure
Resource: http://www.brain-map.org/

Up-regulated or higher (301):
Zfp583, Dcx, Tgm6, Trim24, Pkp1, Il1b, Adamts5, Prrx1, Dlx2, Pbx3, Rnasel, Fscn3, Gbp5, Pcdha10, Rrm2b, Cacng5, Evi2b, Ptbp1, Syt10, Sarnp, Lonrf3, Stard6, Ptpro, Ydjc, Pcdhga9,
Gatc, Wiz, Tnfrsf8, Rusc1, ERVFRD-1, Il6, ZNF595, Capn6, Nphp1, Cdk4, Itga1, Xrcc3, Hnrnpr, Pusl1, Bmp2k, Zfp82, Zfp488, Lama3, Bpifb6, Lgr5, Tmem131l, Chrna10, Dlx6, Panx1, Camsap3,
Tjp1, Itga6, Cacng4, Rhcg, Mcm7, Rgr, Ano6, Ahrr, Sox6, Tmpo, Zbtb40, Npffr2, Cetn1, Filip1l, Plekha2, Kdm6a, Figla, Cemip2, Eomes, Amigo1, Dnmt1, Prpsap1, Rassf8, Abt1, Ctbs,
C11ORF96, Agbl2, Ablim3, Ciao2a, Lgr4, Bace2, Il20rb, Gabrr2, Inppl1, Mapkbp1, Lmnb2, Pgap1, Tmem39b, Gpr61, Pax6, Pcdha9, Kif26a, Bard1, H1f3, Dpp4, Rbm44, Hemgn, Adra1a, Or10v1, Lcn6,
Pstpip1, Jup, Mael, Cpa6, Cd300a, Chsy1, Hat1, C10ORF2, Inhba, Tlr1, Btg1, Pnma5, Gpr141, Ankfn1, Abcd3, Efcab5, Fancl, Cdc6, Entpd8, Bmp10, Kdelr2, Cdh4, Trem2, Arx, Chd1,
Ptger2, Tnpo1, Yes1, Uhrf2, Dmrta1, Lix1, Nfatc3, Eml5, Ccdc57, Cask, Vsig2, Kcnh5, Nup107, Ppm1j, Rac2, Apold1, Gna14, Mms19, Chic2, Slc12a1, Kank3, Cpne4, Sema6a, Tbx6, Lrch2,
Cd19, E2f5, Gcnt1, Ipo13, Cyp20a1, Sertad4, Kdm6b, Ppfibp1, Ctbp2, C15ORF39, Cdhr2, Plin1, Foxn4, Klk9, Bub1b, Acvr2b, Ms4a13, Ehf, Ccnl1, Zswim6, Adamts19, Bend7, Gnrh1, Stxbp3, Slc12a9,
Arid1a, Mcub, Smarcad1, Klhl5, Fam184a, Kcnk5, Pitpnm3, Il1a, Kcna10, Tshz1, Rhobtb3, Cdhr1, Dmrt1, Gucy2f, Tab1, Gprc5b, Pcdha6, Trat1, Prokr2, Rab31, Zfp516, Sema3c, Dact1, Patl1, Ntn3,
Ccdc88a, Smarca4, Snapc2, Sntg2, Smyd1, Prim1, Cep170, Gsx1, Mcph1, Snai3, Eya3, Larp7, Cimap1c, Apc, Grip2, Lrp8, Igsf3, Ankrd23, Gng4, Lgr6, Izumo1r, Zfp202, Scaf11, Srsf2, Oxtr,
Epo, Dll1, Otx1, ZNF205, Kcnb2, Sall1, Hoxa10, Tm7sf3, Rasa2, Csdc2, Sack1b, Pcdha4, Scgn, Pcdhga10, Crb1, Rad17, Fcrla, Clca2, Pcdhb5, Nmb, C1ORF52, C11ORF84, Cdca2, Syk, Plekha1,
Col24a1, Ift27, Spag11b, Efna4, Fam20c, Fgf4, ZNF799, Asb7, Dock10, Abcb11, Slc22a3, Cd22, Vipr2, Map3k1, Pcdha11, Ptprh, Macrod2, Ncapg2, Phf6, Pcbp3, Gnai3, Serinc5, Cdkn1a, Tlr2, Lrfn3,
Gata1, Tnf, C2ORF73, Metap1d, Phf2, Wdfy1, Pkhd1l1, Zfp689, Nme8, Ccna2, Sox4, Ctdsp1, Ube2e3, Tph1, Il1rn, Scn10a, Art1, Sox9, Pou3f4, Sp8, Syvn1, Pdlim5, Pacsin2, Gpsm1, Top2b,
Uba7

Down-regulated or lower (300):
A1bg, Abca3, Abhd14b, Acot13, Acsl1, ACSM2A, Acsm3, Adam23, Adamts2, Adamts3, Adgrl2, Adpgk, Agrn, Aire, Ak8, Akr7a5, Anapc4, Ankmy2, Ankrd13d, Ankrd24, Ankrd33, Anxa10, Arl6ip5, Asl, Aspg,
Atg4b, Atl3, Atmin, Atp5if1, Atp5mc3, Atp5po, Atp8a2, B4galt3, Bcl2l2, Bend6, Bex3, Bmp15, Brd8, Btd, C1ORF177, C21ORF59, C4ORF50, C9ORF16, Cabp7, Hpca, Cacna2d3, Calb1, Ccdc136, Ccdc137, Ccdc92,
Cct8, Cd1d1, Chga, Chrna4, Ciao1, Clic6, Cmtm4, Cnr1, Col15a1, Commd5, Cops6, Cox7a2, Cox7a2l, Cpeb2, Creb3l3, Crlf2, Ctsb, Cyp26b1, Dbnl, Dbp, Dcn, Dctn2, Ddit4l, Dgcr2, Dgkq,
Dnaja2, Dnajb12, Dop1b, Dync1li1, E2f1, E2f6, Ears2, Eef2, Eif4a3, Elmod1, Emb, Eml2, Endod1, Enpp5, Entpd1, Entpd3, Entpd6, Entrep1, Epha8, Ephb2, Ephb4, Ephb6, Erp44, Esd, Etfa,
Ets1, Exosc4, Extl2, F3, Fam149a, Fam89b, Fbxo2, fh, Flnb, Foxb1, Foxl1, Frmd5, Fzr1, Gas1, Gas6, Gast, Gatad1, Gfra1, Glo1, Glra2, Gmfb, Gnas, Gng3, Gnpat, Gpr108,
Gpr137, Gps1, Grin3a, Grk2, Gtf3c2, Guk1, Hapln4, Hax1, Hcrtr1, Hdac8, Hgsnat, Hmx3, Hnf1b, Hoxc9, Hoxd9, Hspb7, Hspb8, Htr1b, Il33, Ints9, Iqsec1, Isca1, Kank4, Kcnab1, Kcnc4,
KIAA0020, KIAA0391, KIAA1244, Mpp1, Klc2, Klf7, Lamb2, Lamtor2, Ldlr, Limk1, Lmbr1l, Lmtk3, LOC100130301, Lonp2, Lynx1, Magee1, Magel2, Map2k4, Map4k2, Mapk9, Mark4, Mblac2, Mcrip2, Megf9, Mfsd6,
Mlana, Mmaa, Mpnd, Mrpl35, Mrps35, Mta3, Mtmr10, Mttp, Mul1, Mus81, Myo1c, Nap1l2, Ndn, Ndufa6, Ndufs8, Ndufv2, Nectin2, Nefh, Nefl, Nexn, Nfkbie, Nit2, Myc, Notch4, Nr1d1,
Nr3c1, Ntrk1, Ogfod1, Olfml2b, Omg, Oprl1, Orc3, Pafah1b1, Pak3, Pcbd2, Pdlim2, Pgm2l1, Plaat3, Plekhb2, Plin5, Pllp, Pnpo, Polr2m, Ppa1, Prdx5, Prkca, Psmd4, Pvalb, Rab27b, Rabac1,
Rabl2, Rap1gap, Rbms3, Reep5, Rela, Resp18, Rhbdd1, Ripply3, Rnf115, Rnh1, Rph3a, Rpl24, Rpl26, Rpl4, Rpp40, Rps21, Rps24, Rps28, Scnn1g, Sdhd, Sdk1, Septin10, Serping1, Sfn, Sft2d2,
Sh2d5, Slbp, Slc24a2, Slc25a11, Slc27a2, Slc29a1, Slc35b2, Slc35h1, Slc39a14, Smarca2, Smpdl3b, Sncg, Sntn, Specc1, Sst, Stmn3, Stmn4, Syngr3, Syt13, Syt2, Taf13, Tbc1d7, Tbcb, Tm2d3, Tmed4,
Tmem219, Tnfrsf12a, Tomm34, Trabd, Trim28, Trim3, Trip4, Tsc22d4, Uchl1, Uchl5, Uhmk1, Vdac3, Vps28, Vsnl1, Washc1, Whrn, Ywhab, Ywhah, Ywhaq, Ywhaz, Zfp263, Zfp521, ZNF665, Zscan22, Zswim1
